Gene list: TG(18:1(9Z)/20:3(5Z,8Z,11Z)/20:4(5Z,8Z,11Z,14Z))
Species: Homo sapiens
Database: Harmonizome dataset HMDB Metabolites of Enzymes
Link: http://www.hmdb.ca/metabolites/HMDB49950
Set type: metabolite
Association: protein-metabolite associations by manual literature curation
Measurement: association by literature curation

Genes (34):
CPT2 CES1 APOC3 MTTP APOB APOE APOA4 MOGAT3 LIPE SLC27A1 LIPC LIPG MOGAT2 APOA1 PNPLA4 CEL CETP CPT1A PNLIPRP2 DGAT1 P4HB PNLIPRP1 CPT1B LPL CD36
PLB1 DGAT2 MOGAT1 LIPF LIPA MGLL APOA5 PNLIP PNPLA3
